osmosensory signaling via phosphorelay pathway
Candida albicans SC5314, Gene Ontology annotations

The series of molecular signals generated in response to osmotic change, as mediated through a phosphorelay system. In S.cerevisiae, the osmosensor is the histidine kinase Sln1.

Identifier: GO:0007234
Synonyms: osmolarity sensing via two-component system; osmolarity signaling pathway via two-component system; osmolarity signalling pathway via two-component system; osmosensory signalling pathway via two-component system; signal transduction during osmotic stress via two-component system
Parent terms: is a phosphorelay signal transduction system; is a osmosensory signaling pathway
Aspect: biological process
Evidence codes: IGI genetic interaction; IMP mutant phenotype; ISS sequence or structural similarity

Genes annotated directly (3):
- NIK1 (Nik1p): acts upstream of or within, ISS PMID:9493379
- SLN1 (Sln1p): acts upstream of or within, IGI with SGD:S000001409 PMID:9493379
- YPD1 (Ypd1p): acts upstream of or within, IGI with SGD:S000002394 PMID:10923027; IMP PMID:24489039
